MSpaaapa
Caenorhabditis elegans, WormBase anatomy annotations

embryonic cell

Identifier: WBbt:0006241
Parent terms: is a embryonic cell

Genes expressed here (2):
- elt-6 (Transcription factor elt-6): WBPaper00004833
- egl-18 (Putative transcription factor egl-18): WBPaper00004833

Genes expressed here: WBPaper00040986 (8):
- pal-1 (Homeobox protein pal-1)
- R144.3 (C2H2-type domain-containing protein)
- nhr-49 (NR LBD domain-containing protein;Nuclear hormone receptor family member nhr-49)
- C25D7.10 (TPT domain-containing protein)
- ceh-41 (Homeobox domain-containing protein)
- madf-10 (MADF domain-containing protein)
- lin-26 (Transcription factor lin-26)
- myrf-2 (Myelin regulatory factor homolog 2, N-terminal)

Genes expressed here: enriched, WBPaper00061340 (299):
abce-1, adah-1, alkb-8, angl-1, ant-1.4, arch-1, arrd-14, atg-10, atz-1, B0285.3, B0294.1, bath-10, bath-9, C01A2.1, C01G6.4, C03D6.9, C04A2.15, C05A9.2, C05C8.5, C08B11.9, C13F10.6, C14B1.2, C14C10.2, C14H10.2, C15C6.3,
C16A11.5, C24H12.1, C24H12.2, C32B5.18, C33D9.13, C34H4.5, C39B5.2, C40A11.6, C42C1.12, C43E11.9, C45B11.6, C50F4.12, cab-1, cdl-1, ceh-27, ceh-51, ces-1, cest-17, cgt-3, cir-1, clec-53, col-103, col-132, col-2, col-99,
com-1, comt-2, coq-4, cox-11, cpn-1, csa-1, cyb-1, cyk-4, cyp-34A2, D1022.4, dct-1, ddn-1, ddx-52, dnc-4, dph-2, dpm-3, duxl-1, efhd-1, egl-44, egli-1, eif-3.E, ekl-6, emr-1, enpl-1, erl-1,
exos-8, F01D4.5, F01F1.15, F02C12.3, F10B5.2, F14B4.1, F15D4.5, F21D9.1, F26A3.1, F26E4.4, F26E4.7, F28B4.4, F32E10.5, F36H5.8, F40G9.15, F40G9.5, F40G9.6, F44F1.6, F46B6.4, F46C3.7, F46C8.3, F53H2.3, F55F8.2, F55F8.3, F56D2.2,
F56F4.8, fbxa-46, fbxb-15, fbxb-35, fbxb-5, fbxb-54, fbxc-28, fbxc-34, fem-1, figo-1, fre-1, gadr-2, gadr-3, gem-4, glp-4, gna-1, gpa-9, gst-25, gtf-2E1, gtf-2H3, H06I04.6, haf-2, hil-2, hil-3, his-24,
his-32, his-60, his-64, his-66, his-67, hlh-14, hlh-2, hmt-1, hpo-29, icpp-55, igcm-3, ints-5, irld-45, irx-1, isw-1, JC8.4, K01G5.10, K02E7.7, K04G2.7, K05C4.7, K05F6.12, K08F9.4, K09E9.3, K10G4.5, kal-1,
knl-2, lam-3, let-502, lgc-27, lin-36, lin-49, lin-54, lon-2, lsm-6, M01E5.4, M01F1.9, M03C11.3, M117.3, meg-3, mig-10, mig-13, mnr-1, mob-1, mod-5, mog-5, mom-4, mrp-4, mrpl-45, mrps-15, mrps-2,
mrps-6, mtss-1, nep-15, nep-25, nhr-243, nlp-4, nspb-8, nsun-1, pad-2, par-3, pars-2, pash-1, pdi-1, pdi-6, pes-5, pis-1, pmk-1, ppm-1.G, pqn-82, pro-1, pro-2, prp-38, pstk-1, puf-6, R04A9.7,
R09D1.12, R10D12.13, R144.11, rde-2, rfc-1, rfc-3, rnf-113, rsf-1, rtkn-1, sas-5, scc-1, seld-1, set-13, smc-6, spat-1, spi-1, spsp-1, srsy-2, srw-145, srw-15, srw-85, srx-85, srz-60, sto-1, suex-1,
sys-1, syx-18, T02E9.5, T02E9.6, T02G5.14, T03F1.6, T08B2.4, T09F3.5, T13H5.8, T16A1.10, T16H12.3, T20G5.8, T22A3.12, T22G5.3, T22H9.1, T24F1.7, T24H7.8, T26A5.6, T26E3.4, T28F4.1, taf-8, tag-124, tbc-6, thoc-1, trm-61A,
tsen-34, ttll-4, tut-1, unc-5, urb-1, vab-15, vps-11, vps-18, vps-4, W04A8.1, W04C9.4, W04G5.8, W04H10.2, W05B2.2, W10D9.1, wshc-2, Y113G7B.11, Y32B12B.2, Y37D8A.25, Y37E11B.5, Y38A10A.7, Y41D4B.11, Y46G5A.8, Y47D3A.1, Y47G6A.31,
Y49F6C.6, Y4C6B.1, Y50D4A.1, Y50D4A.4, Y51H4A.1, Y52B11A.10, Y54G9A.9, Y56A3A.16, Y5F2A.4, Y66D12A.24, Y71F9AL.12, Y71H2B.5, Y75B8A.7, Y7A5A.6, zeel-1, zfr-1, zfyv-19, ZK1058.3, ZK1098.9, ZK1321.4, ZK418.6, ztf-11, ztf-16, ztf-23
